regulation of ARF protein signal transduction
Rattus norvegicus, Gene Ontology annotations

Any process that modulates the frequency, rate or extent of ARF protein signal transduction.

Identifier: GO:0032012
Parent terms: is a regulation of small GTPase mediated signal transduction
Regulates: regulates ARF protein signal transduction
Child terms with annotated genes: negative regulation of ARF protein signal transduction (1); positive regulation of ARF protein signal transduction (3)
Aspect: biological process
Evidence codes: IBA biological aspect of ancestor; IEA electronic annotation; IGI genetic interaction

Genes annotated directly (7):
- Iqsec1 (IQ motif and Sec7 domain ArfGEF 1): involved in, IGI with Grin2a, Grin2b PMID:26884337; IEA
- Git2 (GIT ArfGAP 2): involved in, IEA; IBA
- Grin2b (glutamate ionotropic receptor NMDA type subunit 2B): involved in, IGI with RGD:1558257, Iqsec1 PMID:26884337; IEA
- Arfgap1 (ARF GTPase activating protein 1): involved in, IBA
- Iqsec2 (IQ motif and Sec7 domain ArfGEF 2): involved in, IGI with Grin2a, Grin2b PMID:26884337; IEA
- Grin2a (glutamate ionotropic receptor NMDA type subunit 2A): involved in, IGI with RGD:1558257, Iqsec1 PMID:26884337; IEA
- Git1 (GIT ArfGAP 1): involved in, IEA; IBA

Genes annotated directly: involved in, IEA (14):
Arfgef1, Arfgef2, Arfgef3, Cyth1, Cyth2, Cyth3, Cyth4, Fbxo8, Gbf1, Iqsec3, Psd, Psd2, Psd3, Psd4

Further genes annotated to more specific terms (3):
AABR07031491.2, Map4k4, Mapre2
